microRNA set: GO0032981 mitochondrial respiratory chain complex i assembly
Species: Mus musculus
Database: miEAA, miRWalk GO mature

microRNAs (4):
mmu-miR-301b-3p, mmu-miR-17-5p, mmu-miR-340-5p, mmu-miR-541-5p
